# Juvenile hemochromatosis

Organism: Homo sapiens
Source: Enrichr library DisGeNET
Set type: genes associated with a disease
Resource: https://www.disgenet.org

Genes (14):
BCL2, BMP6, EPO, ESR1, HAMP, HFE, HJV, HT, MT2A, MTNR1B, SLC39A1, ST14, TFR2, TMPRSS6
